microRNA set: positive regulation of lipoprotein lipase activity (GO:0051006)
Species: Mus musculus
Database: miEAA, GO Annotations indirect mature

microRNAs (3):
- mmu-miR-128-3p
- mmu-miR-124-3p
- mmu-miR-155-5p
